GO term: SUMO binding
Species: Rattus norvegicus
Database: Gene Ontology annotations
Description: Binding to the small ubiquitin-like protein SUMO.
Identifier: GO:0032183
Parent terms: is a ubiquitin-like protein binding
Child terms with annotated genes: SUMO polymer binding (5)
Aspect: molecular function
Evidence codes: IBA biological aspect of ancestor; IEA electronic annotation; IPI physical interaction; ISO sequence orthology; ISS sequence or structural similarity

Genes annotated directly (7):
- Cbx4 (chromobox 4): enables, IBA; IEA; ISO
- Habp4 (hyaluronan binding protein 4): enables, ISS; IEA; ISO
- Herc2 (HECT and RLD domain containing E3 ubiquitin protein ligase 2): enables, ISO
- Pelp1 (proline, glutamate and leucine rich protein 1): enables, ISO
- Serbp1 (Serpine1 mRNA binding protein 1): enables, ISS; ISO
- Tollip (toll interacting protein): enables, IPI with Sumo1 PMID:19198660
- Usp25 (ubiquitin specific peptidase 25): enables, IBA; IEA; ISO

Genes annotated directly: enables, IEA; ISO (5):
Pml, Tdg, Uba2, Uspl1, Zcchc12

Further genes annotated to more specific terms (5):
- Sobp (sine oculis binding protein homolog)
- Rnf4 (ring finger protein 4)
- Simc1 (SUMO-interacting motifs containing 1)
- Rnf111 (ring finger protein 111)
- Casp8ap2 (caspase 8 associated protein 2)
